# MP_ABNORMAL_TELOMERE_MORPHOLOGY

Organism: Mus musculus
Source: MSigDB 2026.2.Mm, Mammalian Phenotype Ontology

any structural anomaly of the terminal repetitive DNA section of a chromosome which is involved in chromosomal replication and senescence, and which protects the end of the chromosome from deterioration

Members (24):
- Cep63 (centrosomal protein 63)
- Ctc1 (CTS telomere maintenance complex component 1)
- Dkc1 (dyskeratosis congenita 1, dyskerin)
- Dna2 (DNA replication helicase/nuclease 2)
- Dot1l (DOT1 like histone lysine methyltransferase)
- Fancc (Fanconi anemia, complementation group C)
- Fen1 (flap structure specific endonuclease 1)
- Nabp2 (nucleic acid binding protein 2)
- Neil2 (nei like 2 (E. coli))
- Pif1 (PIF1 5'-to-3' DNA helicase)
- Pinx1 (PIN2/TERF1 interacting, telomerase inhibitor 1)
- Pold3 (polymerase (DNA-directed), delta 3, accessory subunit)
- Pot1a (protection of telomeres 1A)
- Rad21l (RAD21-like (S. pombe))
- Rtel1 (regulator of telomere elongation helicase 1)
- Slx4 (SLX4 structure-specific endonuclease subunit)
- Spdya (speedy/RINGO cell cycle regulator family, member A)
- Stag1 (STAG1 cohesin complex component)
- Ten1 (TEN1 telomerase capping complex subunit)
- Terc (telomerase RNA component)
- Tert (telomerase reverse transcriptase)
- Tinf2 (Terf1 (TRF1)-interacting nuclear factor 2)
- Trp53 (transformation related protein 53)
- Ube2b (ubiquitin-conjugating enzyme E2B)

Exact source: MP:0010207
